Organism: Caenorhabditis elegans
Source: Gene Ontology annotations
Aspect: cellular component
Evidence codes: IBA biological aspect of ancestor

Genes annotated directly (1):
- C49H3.4 (Sm domain-containing protein): part of, IBA

GO term: U7 snRNP
A ribonucleoprotein complex that contains the U7 snRNA and is required for the 3'-end processing of replication-dependent histone pre-mRNAs.
Identifier: GO:0005683
Synonyms: snRNP U7
Parent terms: is a small nuclear ribonucleoprotein complex
